Gene set: KEGG_PENTOSE_PHOSPHATE_PATHWAY
Species: Homo sapiens
Database: MSigDB 2026.2.Hs, KEGG legacy pathways
Description: Pentose phosphate pathway. The pentose phosphate pathway is a process of glucose turnover that produces NADPH as reducing equivalents and pentoses as essential parts of nucleotides. There are two different phases in the pathway. One is irreversible oxidative phase in which glucose-6P is converted to ribulose-5P by oxidative decarboxylation, and NADPH is generated. The other is reversible non-oxidative phase in which phosphorylated sugars are interconverted to generate xylulose-5P, ribulose-5P, and ribose-5P. Phosphoribosyl pyrophosphate (PRPP) formed from ribose-5P is an activated compound used in the biosynthesis of histidine and purine/pyrimidine nucleotides. This pathway map also shows the Entner-Doudoroff pathway where 6-P-gluconate is dehydrated and then cleaved into pyruvate and glyceraldehyde-3P.
Exact source: hsa00030

Members (27):
- GPI (glucose-6-phosphate isomerase)
- PGM1 (phosphoglucomutase 1)
- RBKS (ribokinase)
- G6PD (glucose-6-phosphate dehydrogenase)
- TALDO1 (transaldolase 1)
- RPIA (ribose 5-phosphate isomerase A)
- ALDOA (aldolase, fructose-bisphosphate A)
- PFKL (phosphofructokinase, liver type)
- PGD (phosphogluconate dehydrogenase)
- PGLS (6-phosphogluconolactonase)
- RPEL1 (ribulose-5-phosphate-3-epimerase like 1)
- PRPS1 (phosphoribosyl pyrophosphate synthetase 1)
- PRPS2 (phosphoribosyl pyrophosphate synthetase 2)
- DERA (deoxyribose-phosphate aldolase)
- FBP1 (fructose-bisphosphatase 1)
- ALDOC (aldolase, fructose-bisphosphate C)
- FBP2 (fructose-bisphosphatase 2)
- PRPS1L1 (phosphoribosyl pyrophosphate synthetase 1 like 1)
- PFKM (phosphofructokinase, muscle)
- PFKP (phosphofructokinase, platelet)
- H6PD (hexose-6-phosphate dehydrogenase/glucose 1-dehydrogenase)
- TKTL1 (transketolase like 1)
- ALDOB (aldolase, fructose-bisphosphate B)
- TKT (transketolase)
- RPE (ribulose-5-phosphate-3-epimerase)
- PGM2 (phosphoglucomutase 2)
- TKTL2 (transketolase like 2)
